# Kmt2c (lysine (K)-specific methyltransferase 2C) (part 2 of 3)

Organism: Mus musculus
Source: TFLink, small- and large-scale evidence

Targets, continued:
Airim, Tnfaip6, Sntb2, Tmie, Zfp219, Bcl2l11, Anp32a, H2bc9, Adam5, Wars2, Ago3, Pdk4, Csde1, Rcc2, H2aj, Slc36a1, Papss1, Map3k7, Nfic, Eif3h, Gm28778, Senp7, R3hdm4, Gosr2, Tnpo2,
Ap3b1, Abraxas2, Cbln3, Card19, Nxn, Txndc9, Pomt2, Rgs16, Ccdc71l, Nbdy, Tiparp, Tmem116, Cyb5a, Gpatch8, Hoxa2, Pdcl3, Mrpl27, Fbxo9, Slc16a13, Has3, Vgf, Sgk1, Catsper2, Arsa, Kcna4,
Zng1, Acad8, Cilk1, Gm3604, Uevld, Gabpa, Tbca, Aldh7a1, Clspn, Styk1, Ubl3, Zfp369, Naga, Pomk, Vstm5, Klk1, Hyi, Pink1, Bri3, Def8, Gm26566, Jade3, Tagln3, Irf2, Pdzd8,
Zfp1006, Ahsa2, Vwa3a, Grb10, Tbc1d15, Csrnp3, Sulf1, Ndfip1, Kdm6a, Thoc2l, Emc10, Myo6, Mrps26, Ovca2, Ralgds, Lsm14a, Cdkl5, Orai2, Zfp944, Bcas2, Krt222, Itsn1, Chst14, Tpi1, Rnasek,
Kdelr1, Epb41, Hsph1, Smpd5, Sec24d, Bola1, Bub3, Wdr45b, Fnbp1, Wdr83, Rtn4, Prrx2, Lin52, Gm2a, Zbtb12, Elp5, Matn1, Cldn3, Rasgrp3, Mex3d, Foxd2, Klhl3, Sh3rf3, Mrps7, Sos1,
Gabre, Inha, Pomgnt2, Ppil6, Gpank1, Aatf, Tsg101, Mxd4, Zfyve1, Napsa, Gm11175, Ube2i, Plekhh2, Gm20458, Abca8b, Tnfrsf13b, Khsrp, Hook2, Casp8, St6gal1, Dpp9, Prdx6, Tm2d1, Slc12a2, Dmtf1,
Usp37, Telo2, Caml, Mbd4, Depdc5, Vps25, Immp1l, Vgll4, Atp5mg, Nphp4, Fndc4, Mical3, Zfp282, Polr2c, Lage3, Adgrg1, Washc3, Ppfibp1, Aftph, Adamts1, Sh3bgrl3, Kmt2d, Snx17, Uck1, Amd1,
Zmym3, Mtfmt, H2ac20, Zfp13, Ubl5, Focad, Cct3, Gpx2, Loxl1, Usp5, Plekha1, Cep152, Slirp, Syde1, Helz, Arl4c, Zfp658, Tjp1, Mfap1b, Als2cl, Dusp19, Nt5m, Morn1, Klhl20, Yars1,
Dmc1, Spata6l, Lhfpl7, Alx1, Ppp4c, Wdr64, Nup37, Mblac2, Ccdc28b, Clock, Ncoa5, Mphosph10, Zfp512b, Lman2, Rabggtb, Map3k4, Slc25a29, Gm10717, Alkbh4, Mbnl1, Zfp263, Trnp1, Lamp1, Tmem209, Pus7,
Erlin1, Dnajc30, Epb41l2, Dgke, Oga, Mrm2, Tyw3, Cops2, Chka, Shroom2, Gmppa, Dctn1, Zfp93, Crip1, Tut7, Scamp2, Lamtor5, Zfp354c, Hars1, Prickle2, Pdxdc1, Dyrk3, Uba6, Dnajb14, Tctn3,
Fmc1, 2810021J22Rik, Bmpr1b, Pla2g6, B4galt5, Wdr5, Usp42, Heca, Ankmy2, Cnn3, Crct1, Sack1d, Greb1l, Cyp2j6, Pnkp, Gspt2, Ppp2r5a, Minpp1, Lpar1, Cyp20a1, Spry4, Gfra3, Atp5f1e, Ak8, Bid,
Garnl3, Wbp1l, Stil, Neu1, Usp35, Stxbp1, Stk38l, Acot7, Fv1, Oip5, Serpinf1, Celf2, Ccdc160, Rfng, Akt1, Casd1, Rpl11, B3gnt8, Dgcr2, Abhd18, Gpx8, Litaf, Ssrp1, Asph, Ccn3,
Pla2g4e, Ccdc9b, Fgfr1op2, Tubd1, Pou2af3, Nf1, E2f3, Cyren, Mrpl57, Mrfap1, Usp46, Birc7, Tmem221, Adamtsl1, Cox7c, Cbarp, Atp6v1b2, Agbl5, H2bc22, Dhx33, Polr2f, Setdb2, Cacna2d4, Sema4d, Mrps12,
Bhlha15, Col16a1, Pex14, Vamp5, Cdk16, Cry1, Znhit3, Cep55, Eftud2, Nkrf, Yipf6, Mbd6, Dsel, Suv39h2, Myot, Abcc1, Kctd6, Praf2, Katnb1, Smchd1, Slc30a2, Tmem120b, Mff, Fcho2, Armc1,
Adi1, Pbrm1, Snap23, Pif1, Psmc3ip, Ndufa6, Fcgrt, Slc25a17, Cryba4, Zbtb44, Birc2, Ppp4r2, Pygb, Exosc7, Tnfrsf9, Bcl2l12, Ythdc1, Alad, Ticam1, Cd2bp2, Sbno2, Cby1, Diaph1, Msl3, Ecsit,
Flt1, Dynlt4, Sh3gl1, Echs1, Tmem60, Ggta1, Ube2g1, Tsr3, Kbtbd2, 1110004F10Rik, Apeh, Fkbp7, Dda1, Itpr2, Rell1, Nras, Prr14, Lmnb1, Smim11, Septin10, Plekhg4, Zfp202, Igtp, Immp2l, Zc3h18,
Dbil5, Tmem65, R3hcc1, Ythdf3, Gabpb2, Sgtb, Adamts10, Mapt, Polr3g, Castor2, Erbb3, Acot1, Gabpb1, Tmem217b, Eva1b, Cyp2j9, Dnajc2, Dpcd, Zfp758, Serinc4, Nmrk1, Zfp442, Snapc3, Trub1, Pkn1,
Adarb1, R3hcc1l, Dhx29, Nus1, Zfp568, Spata6, Zfp398, Cx3cl1, Bag1, Plcg1, Tcea1, C2cd2l, Prc1, Men1, Ranbp10, Zfhx3, Ndufa5, Il4i1, Idh3b, Ncaph, Spaca9, Nme6, Anapc4, Fbxo41, Plpbp,
Tspyl1, Usf3, Pgls, Znhit1, Pim3, Tbp, Fgd1, Zfp697, Pde4dip, Ccdc32, Top1mt, Setd2, Mmab, Selenos, Vasp, Kmt5a, Zmynd8, Mylk, Ywhaq, Mvb12b, Foxn3, Gm28036, Ccdc80, Pdp2, Pi4kb,
Lmf2, Hecw2, Nip7, Neurod4, Dcakd, Tox, Rfk, Selenoh, B9d2, Ankra2, Shmt2, Dph2, Nudt7, Wdtc1, Mapk1, Six1, Tmem42, Midn, Rnf11, Gbp4, Gpld1, Acbd6, Flot1, Gcnt4, Plac8,
Slc38a9, Plekha3, Srsf11, Dscc1, Rftn2, Lcn2, Fgf17, Ccdc85c, Polrmt, Ankrd29, C2cd3, Naa16, Tbc1d12, Fau, Tesc, Scamp1, Socs7, Gm28038, Pot1b, Mdn1, Ccnh, Snap47, Sap30, Rnf111, Pmvk,
Hmgb2, Abi1, Dohh, Ssna1, Rida, Ehmt1, Cops8, Fbf1, Pygl, Zfp69, Ift25, Kdelr2, Gnb1l, Nicol1, Ggnbp2, Tbc1d25, Abcg2, Pigo, Mfsd12, Snurf, Chpf, AY074887, Prune2, Them7, Utp14b,
Psap, Spin4, Dusp11, Col5a1, H4c1, Spop, Aox3, Vps33a, Gemin8, Pecam1, Mylpf, Slc25a28, Retreg3, Gnai3, Cybc1, Abcb6, Hnrnpul1, Uri1, Xiap, Tatdn2, Shc1, Tmem63b, Dzank1, Snrpd1, Mdfic,
Abcc10, Rps6ka1, Ccdc162, Krt20, Cmtm6, Nek1, Hycc1, Kiaa0100, Tomm40l, Lamb2, Rsph3a, Slc25a40, Naxd, Wfikkn1, Arrb2, Epm2aip1, Meaf6, Ift38, Rtl8c, Arpc5l, Gm10642, Ubc, Dcaf11, Srrd, Msrb1,
Bst2, Daxx, Dusp13, Prkaa1, Rrp1b, Trim71, Pde4a, Trim45, Dhx35, Ark2n, Tomm70a, Tmem184c, Per1, Tyw2, Polk, Selenot, Golm2, Slc41a2, C130032M10Rik, Dbt, Adnp2, Psme1, Serbp1, Kyat1, Fra10ac1,
Gsdme, Ift27, Stpg2, Kiaa0895, Btbd2, Faap20, Glt28d2, Plekho2, Flrt3, Ssbp3, Il13ra1, Plat, Keap1, Arhgap23, Gdf1, Utp4, Spats1, Iars1, Dpp8, H2-T24, Chst12, Mrpl20, Pisd, Vars1, Tnk2,
Ttyh2, Crlf1, Osgep, Mgarp, Ddx50, Zfp623, Zfp532, Zfp382, Galnt1, Pgm2, Msto1, Trp53i13, Gabarapl1, Scaf8, Jak3, Thyn1, Ogfr, Selenoi, Ccnb1, B3galt1, Rap2a, Cfap144, Slc30a9, Canx, Antxr1,
Itpr3, Fsd1l, Bcl7c, Vkorc1l1, Usp16, Pkdcc, Mttp, BC025920, Tssk6, Eef1b2, Patj, Ltbp4, Btbd8, Hycc2, Gnl3l, Ctnna1, Npat, Mpst, Pacsin3, Impdh1, Cdk10, Gjb5, Med25, Rbm4b, Birc5,
Spata2, Ngly1, Atf6, Ice2, Megf8, Usb1, Slx4ip, Zfp36, Rxrb, Rab15, Ralgapb, Pax3, Hspa4l, Tfb1m, Dpm3, Itprip, Mcur1, Smcr8, Ccdc186, Zfp473, Utp23, Cdkn3, Chchd5, Ufsp1, Fam229a,
Leng8, Rab33b, Maged2, Gnl3, Msl3l2, Chmp2b, Ttc39c, Nubp2, Nherf1, Abhd17a, Zfp143, Zfp867, Tnfrsf10b, Entr1, Gart, Kcnk2, Sema4a, Gm12258, Rnd2, Gpr108, Adk, Zbtb33, Pgrmc1, Tmem80, Slc39a10,
Fxyd3, Slc25a46, Atad3a, Cfap161, Trim59, Denr, Bivm, Tbc1d23, Samd9l, Wipf1, Smim13, Srebf1, Il11ra1, Plin3, Slbp, Osbpl7, Rnf135, Usp18, Rps6ka5, Gmds, Phkb, Cbx1, Scpep1, Pum2, Rnf122,
Csgalnact1, Aars2, Gck, Tmem129, Mtln, Tet2, Pgap1, Pin1, Rnf2, Grk6, Synrg, C2cd2, Faap24, Ptprk, Suclg1, Lgals3bp, Gtf2f2, Gbp5, Tjp3, Amer1, Gpn1, Zfp397, Ide, Slc1a1, Dcps,
Wipi2, Zswim6, Yy1, Cda, Adprm, Rint1, Nploc4, Hspa1l, Vbp1, Cdk14, Gpx1, Igsf10, Slmap, Il3ra, Snx8, Ly75, Odf2l, Cdca7, Lmbrd1, Sin3b, Mief1, Rhbdd3, Ngrn, Casp9, Sco2,
Gprin3, Zswim9, Zfp526, Ercc6, Smyd3, Zfp954, Ska3, Mog, Fancc, Ctsc, Pip4k2a, Hmmr, Tmem177, Trdmt1, Tmem253, Bckdhb, Dctn5, Prrc2c, Helq, Lonp1, Uxs1, Slfn8, Fanci, Wwp2, Mtarc2,
Cnot3, Tmem263, Rpl26, Sp2, Espl1, Frat2, Pbx1, Nifk, Lins1, Rab4b, Rpl7, Lrch4, Mrpl4, Lta4h, Tom1, Alas1, Naxe, Tsc22d2, Mapk3, Fance, Chchd2, Pwwp2b, Des, Smyd5, Metap1d,
Dop1b, Mak16, Nudt13, Ints5, Gk5, Pnpla6, Zc3h11a, Ripk1, Ogfod1, Hdac8, Mrps33, Tcea3, Dnajc13, Nfyc, Troap, Trak2, Hmgcl, Cenpe, Dym, 2610008E11Rik, Dcun1d1, Mdh1, Top3b, Ppp1r14d, Rhoc,
Gm5447, Fermt2, Jmjd8, Nol11, Clcn7, Terf1, Nufip2, Serinc3, Bhlhb9, Cep83, Mettl21a, Yap1, Agfg1, Dgka, Sh3yl1, Ech1, Alg6, Dctn6, Asb8, Dr1, Ube2h, Ivns1abp, Nat10, G2e3, Vps52,
Ccbe1, Tasp1, Tiam2, Msrb2, Thsd4, Rab3il1, Ephb4, Timm17b, Creb5, Prkacb, Ror2, Ppp1r26, Tmed1, Whr1, Bcdin3d, Psph, Gfm1, Stard10, Ccdc62, Dennd6a, Hipk3, Mrpl39, Kalrn, Lpo, Papola,
Poln, Timp3, Nfu1, Zfp719, Scamp5, Cant1, Vangl2, Gorasp2, Tgfbr1, Chd7, Usp39, Slc35f2, Klhdc8b, Mphosph6, Gnpda2, Pla2g7, Smim19, Pex11b, Fkbp10, Rubcn, Ctsd, Ubp1, Cox16, Tgoln1, Arhgap11a,
Ift122, Ubn2, Acvrl1, Zfp747, Hnrnpu, Ppwd1, Xpc, Apc, Hnrnpa3, A4galt, Spire2, Taok3, Susd1, Epas1, Tead2, Snx18, Slc43a2, Serpine1, Rpl34, Exd1, Slc9d1, Kat8, Ero1a, Rabl3, Smagp,
Srsf5, Clasrp, Itpripl2, Ltbp1, Orc2, Traf7, Fhl4, Nnmt, Proser1, Plpp6, Gtf3a, Runx2, Zfp101, Psma5, Idh2, Dbf4, Prdx4, Tgds, Fastkd1, Resf1, Mrps22, Pus7l, Dnai2, Zcchc8, Tmtc2,
Ttll5, Tsga10, Dcaf13, Cryge, Ano6, Ascc2, Bsdc1, Agap1, Cnot11, Prpf19, Nprl2, Golga5, Itih4, Xbp1, Pnrc2, Ssu72, Vps72, Msi2, Gatad2b, Ndufs4, Zfp358, Pa2g4, Sesn3, Tsc1, Fbxo7,
6430550D23Rik, Ranbp2, Sec61a2, Trappc4, Drc8, Polr1c, Cbr3, Soat2, Pycard, Hic2, Polr1f, Fam221a, Wdr7, Dedd2, Axl, Sema6c, Cnbp, Npr2, Btd, Prkrip1, Ddx60, Ppp1r8, Flnb, Cd40, Lig4,
Dnajc17, Cdkn1a, Ddi2, Slc38a2, B3galt4, Gpa33, Ptx3, Bfar, Slc15a4, Abraxas1, Mettl17, Gulo, Epdr1, Adat2, Kdm5c, Ceacam13, Cldn12, Zbtb5, Mgst2, Ddc, Dpysl2, Dnal4, Zcwpw1, Ltn1, Smg5,
Bmpr1a, Trappc1, Trim11, Snx2, Gdpgp1, Lrch3, Mrpl58, Fchsd1, Ncoa2, Large1, Ttc39d, Mageb3, Zc3h7a, Rhbdd1, Aspg, Pdcd10, Eri3, Mindy1, Crtc3, Yipf1, AU041133, Zfp995, Exosc10, Hoxa6, Antxr2,
Pxdn, Grpel2, Mapre3, Eef1akmt4, Moap1, Zfp287, Czib, Tmem41a, Ppp4r1, Fam72a, Ppid, Nceh1, Vkorc1, Stt3a, Trmt44, Pcyt1a, Apela, Pglyrp1, Psen2, Ccdc136, Mmut, Slc38a1, Stk10, Triap1, Myl4,
Ndufs1, Pak3, Rfc2, Sphk2, Rom1, Tent4a, Klc2, Larp4, Tigd2, Elf2, Nectin1, Cnppd1, Ap5s1, Slc3a2, Dgat2, Rps27, Fzd10, Tmem176b, Dph5, Zfp335, Syne2, Nelfcd, H1f3, Srgap2, Slc12a9,
Ccdc85b, Hspe1, Cd9, Ssh2, Sypl1, Mrpl21, Ppp1r15a, Cisd1, Tbc1d20, Spast, Zfp606, Tram1l1, Zswim4, Thap2, Kif18b, Yipf4, Avpi1, Nkain4, Mtss1, Lrrc8b, Secisbp2l, Zfp266, Slf1, Tkfc, Cdhr1,
Cdca5, Helz2, Hadh, Morf4l2, Meis2, Nudt21, Nudt8, Tnik, Mtrr, Lypla2, Bag2, Dnajc12, Col6a1, Brpf3, Adpgk, Rapgef3, Tenm3, Tbck, Pikfyve, Slc46a1, Med26, Ndufa1, Mis18a, Rpl10a, Col1a1,
Psmd7, Mycbp, Zfp768, Jun, Nhlrc2, Cryzl1, Hdgfl2, Plekhg2, Slc72a1, Palld, Uqcrb, Stard3nl, Srarp, B3gnt2, Rrad, Sfxn5, Prpsap1, Cdc37, Vmp1, Nr4a2, Akap1, Brox, Ndufs2, Pax6, Ipo7,
Arhgap18, N4bp2, Col20a1, Hira, Cyrib, Mapda, Ttc4, Mthfsl, Sacm1l, Fam199x, Asb7, Tubg1, Stx3, Eif5b, Srrm4, Itgb3bp, Serac1, Napepld, Cdkn2a, Cenatac, Tln1, Smim12, Dhrs1, Samm50, Ccdc17,
Usp48, Banp, Ifngr2, Gabbr1, Nagpa, Dph7, Fmo5, Ankrd27, Glrx5, Trmt11, Tet3, Sirpa, Dld, Hps3, Wdr24, Mphosph9, Rdm1, Pxn, Myo10, Apobec1, Plekhg5, Ggt7, Mgat5, Ttc38, Slc25a39,
Fpgs, Hcfc1, Trim24, Sec31a, Acap3, Wls, Efnb2, Polr1b, Cdc25b, Afg3l1, Eif4a1, Zfp316, Mgat4e, Riox2, Zscan22, Man1a2, Cxcl12, H2-DMb2, Trpm8, Fcor, Pycr1, Mrps14, Zfp41, Tesk1, Btla,
Sharpin, Strada, Eloa, Pex11a, Upp1, Mapk8, Zfp998, Ifi27, Anks3, Fkbp4, Mtcl2, Kif21b, Scarb1, Nkd2, Riok1, Pole3, Isg20l2, Arpc3, Pals2, Ash2l, Gm10840, Nsmce2, Tfdp2, Trappc8, Gdf11,
Six5, Trex1, Zxdc, Nek2, Pag1, Faf1, Rnft2, Yy2, Adcy3, Oxnad1, Vsig10, Ift172, Vps51, Ssb, Clybl, Ano10, Rbm27, Taf1b, Ankle2, Lzts2, Calcoco2, Tmco6, Ephb3, Ncapg, Fam204a,
Gm10645, Mfap3l, Rwdd2a, Tm9sf3, Zfp385b, Zfp646, Wfdc3, Auts2, Anxa1, Map4k1, Nop58, Gm14325, Eef1akmt3, Selenof, Lrrk2, Cap1, Yeats4, Rcor3, Rraga, Bcl2l13, Podnl1, Atp5po, Trav13-4-dv7, Dnpep, Gtf2h1,
Ptpru, Ophn1, Orc4, Ajuba, L1td1, Slc36a2, Lats1, Trim12c, Kdm1b, Rnft1, Epc1, Fh1, Rpl21, Mtmr6, Wdr5b, Twf2, Sox4, Top2a, Gm28047, Zfp990, Rsph3b, Gch1, Mad1l1, Sec22a, Adamtsl5,
Klhdc7a, Ngdn, Prrc2b, Ubox5, Calr3, Nsmaf, Fam110a, Phlpp2, Cep104, M6pr, Aen, Haus2, Cidea, Snapc4, Zfhx2, Dbi, Tceanc, Ugp2, Lgals3, Foxf2, Flot2, Itpr1, Cep120, Zfp619, Zfp638,
Stag2, Higd1a, Acin1, Kif2c, Irx2, Cdk2ap1, Hc, 9530068E07Rik, Ezh1, Gm5464, Ttc23, B3gnt9, Pop1, Rab21, Tada2a, Trmt10c, Lrrc8d, 6820408C15Rik, Arhgdia, Cast, Phf12, Grcc10, Uck2, Skida1, Afmid,
Mtx2, Traf5, Micall2, Tgfb3, Rab2b, Ltbr, Gys1, Sox15, Csk, Alkbh3, Kcnc2, Bcl9l, Odf2, Dop1a, Trim63, Rhbdd2, Snw1, Jpt2, Washc2, Sdhd, Pura, Coil, Cacybp, Ercc4, Parp10,
Fas, Cep290, Sgms2, E2f5, Prelid3a, Txndc12, Max, Sprtn, Inppl1, Mapk1ip1, Aldh4a1, Mettl8, Dhx40, Sin3a, Tdp1, Lamb3, Fbxo8, Col9a2, Rspo2, Phgdh, Fam114a2, Meak7, Faxc, Zbtb38, Ripply3,
Psmd2, Rflna, Acat1, Tbl3, Rbis, Ccsap, Ccdc71, Med18, Etfrf1, H1f2, Ilkap, Gm20431, Pigv, Egfl7, Slc25a19, Spata25, Hsd17b7, Rell2, Tm9sf2, Rad51b, Igf2, Fbxo22, Naaa, Tcf3, Nfatc4,
Trbv31, Exosc4, Plekha2, Gm29394, Jam3, Nfat5, Dnmt3a, Nradd, Cask, Map2k3, Rab3a, Slc4a3, Nop2, A130057D12Rik, Slc25a26, Kctd9, Togaram1, Prkra, Plin2, Prtn3, Nupr1, Gorab, Acox1, Trmt13, Usp40,
Numb, Tcf7l2, Exosc8, Appl2, Eml6, Mtmr11, Gfpt1, Gmeb1, Copb1, Gcsh, Ninl, Sema3a, Top2b, Prickle4, Rab40c, Rpia, Tbrg4, Smurf1, Ccn5, Plekha4, Qars1, Mdm2, Spindoc, Cacna1a, Mia3,
Vrk2, Sema3f, Smarcd1, Cbx7, Snrpf, Nr4a3, Sec14l1, Srbd1, Edc4, Zfp64, Smurf2, Pcolce, Ahdc1, Bin3, Zfp189, Anapc5, Fzd1, Dnajc9, Tm9sf1, Aarsd1, Gjc1, Pdia6, Nubp1, Pot1a, Slc39a11,
Msh3, Tmed10, Sh3d19, Fat1, Rnf103, Rnaseh1, Ccdc122, Med15, Cdyl2, Rmnd1, Endog, Txndc17, Prrc2a, Daglb, Pola2, Gstp3, Zfp276, Aldh2, Paxx, Psmb3, Ccdc191, Zfp608, Dusp1, Clic4, Pgpep1,
Tex24, Spta1, Mospd1, Snrpg, Tbc1d7, Insc, Mrpl22, Psmb9, Pmepa1, Paics, Ndufa7, Fadd, Srp19, Zfp414, Rmdn3, Ndufab1, Zfp458, Tfdp1, Matr3, Rpl35, Hmcn2, Anks6, Fads2, Crabp2, Iqce,
Spata2l, Psmd10, Mrpl44, Nudt1, Tmem14c, Tmx3, Tor3a, Gdf9, Pir, H2ac21, Dnai7, Rpn2, Lima1, Eif3g, Dhps, Ptrh1, Atp13a1, Mettl4, Eloc, Adat3, Zbtb4, Gm14322, Klf10, Lrrc49, Htra2,
Wdr55, Rprd2, Dhx15, Gm9925, Gm10447, Rrp8, Dhrs3, Fcf1, Kpnb1, Osbpl1a, Brdt, Cltc, Tedc1, Kif20b, Mzf1, Frmd5, Traf3ip2, Nhlrc3, Ccnyl1, Inpp5d, 4930558K02Rik, Clptm1, Dkc1, Cacul1, Tcn2,
Vamp4, Slc30a6, Jmy, Zpr1, Cul5, Aldh1l2, Hmg20b, Crtc2, Dbnl, Trap1a, Ccdc30, Xrn1, Gpr85, Epb41l5, Cadps2, Tbcel, Gm10300, Trib1, Gpr68, Hoxa1, Dkk1, P3h4, Ift74, Ftsj3, Il1rl2,
Ttc17, Lmod3, Nab2, Surf1, Tmem97, Mcm8, Vma12, Pofut4, Gk, H2bc4, Slco2a1, Kctd10, Hlx, Pgm1, Dgkq, Amotl2, Rpl3, Rap1gds1, Pld1, Ube2v2, Atp5f1c, Snrpc, Lsm14b, Gm4922, Cdc123,
Pou2f1, Srr, Slc45a4, Foxn2, Arap1, Esam, Manbal, Arb2a, Pnpt1, Ppp1r7, Wwc2, Smdt1, Rmnd5a, Tmco1, Efcab11, Mapre2, Ahcy, Crim1, Cdk5r1, Stk24, Txnrd2, Szt2, Cpn2, Trrap, Nsmce4a,
Sdhaf4, H2ac8, Cd320, Mepce, Glt8d2, Alg2, Hspb3, Mt4, Itprid2, Cep89, Alpk3, Braf, Zwint, Garem1, Phf20l1, Pabir1, Fzr1, Nsun6, Rpl27, Vps26c, Sugp2, Mthfd1l, Kti12, Arhgef2, Mmaa,
Rpgrip1l, Hmbox1, Rpusd1, Zfp846, Dapp1, Hmces, St7, Tbc1d4, Zfp764l1, Lpcat3, Dvl1, Memo1, Dixdc1, Stbd1, Lrrc56, Cenpf, Inafm1, Mlst8, Mthfd2, Pyurf, Nabp1, Id1, Btaf1, Mcat, Mrpl45,
Ctnnb1, Gtf2a2, Tafa3, Zfp972, Atp5mc1, Napa, Pimreg, Zdhhc4, Rnf32, Spp1, Shprh, Tspan17, Cdk19, Ssr2, Eif2ak4, Rb1cc1, Nfkb1, Ptpn4, Clca4b, Slc35d2, H2ac12, Slc29a3, Cttn, Gtf2f1, Eef2,
Uba1, Kidins220, Gemin6, Ndst3, Pacs1, Crkl, Impdh2, Harbi1, Rex1bd, Parp9, Nup54, Atp7b, Acad9, Plekhh3, Suv39h1, Hspbap1, Mgat1, Arl8b, Snx5, Lsm2, Ube2l6, Snupn, Tpgs1, Mrm3, Depdc1a,
Ttc39a, Endov, Wrap73, Cxcl10, Cnn1, Scml2, Scgn, Cdc42ep1, Tmod3, Slc60a2c, Chst15, Srf, Pals1, Cdpf1, Ccn4, Ahcyl2, Pfkfb1, Smox, Kpna2, Ndufaf2, Rasa3, Tspan5, Smarcb1, Niban2, Pex16,
Aifm2, Zfp947, Spata33, Alkbh6, Gpsm2, Rnaseh2b, Slc38a10, Eif1ax, Ddx47, Nsmce3, Tpx2, Pafah1b2, Pspc1, Kcnab3, P4ha1, Zfp871, Mtmr2, Fastkd3, Zw10, Zfp239, Cnot4, Dhrs7b, Sulf2, Slc7a7, Pgk1,
Gde1, Macf1, Camkk2, Wwox, Gmip, Slc30a5, LTO1, Ap2s1, Nipsnap1, Zp1, Agpat5, Wdr53, Rnf123, Rbck1, Nrbp1, Gdpd2, Medag, Ankrd42, Arsb, Pip4k2c, Ncstn, AU018091, Osbpl3, Tmem138, Gsto2,
Tubb2a, Emg1, N4bp2l1, Trmt1, Bcl2l14, Gfus, Sppl2a, Cfap100, Zfp952, Hace1, Lamb1, Ncbp2, Klhl24, Cacna1c, Eps15, Hes1, Gpr19, Slc39a9, Irf7, Stard13, Fam76b, Dclre1a, Rapgef2, Mavs, Atp6ap1,
Washc5, Spata7, Abhd10, Crls1, Hmg20a, Prnd, Fbxo46, Emc1, Hsd3b7, Psmb6, Wdr33, Fbxo45, Gon4l, Ms4a5, Atl3, Smad1, Dnai3, Osgin2, Myo1c, Frem1, Epc2, Lctl, Hspa14, Atf4, Ciz1,
Paip1, Sptbn1, Mga, Pcgf2, Flnc, Nr1h2, Apool, Ldah, Slc35f5, Asphd2, Asb1, Gas1, Lrrc72, Arl1, Usp31, Gas2l3, Rgs12, Txlnb, Zfp710, Dzip3, Pfdn5, Rmdn1, Eif3i, Gnai1, Mta3,
Ncoa4, Tbpl1, Gorasp1, Osgin1, AA474408, Pank4, Chchd7, Cpt2, Nedd9, Prpf40a, Lgals7, Rpl8, Rps19bp1, Akap7, B3galt6, Cers5, Ifi211, Ints11, Rpl29, Rbbp9, Cyb5rl, Gm19426, Pdhb, Gtpbp1, Dxo,
Ankrd26, Msrb3, Morn2, Fam50a, Syndig1, Wfdc2, Chordc1, Ppt1, Exoc5, Ets1, Cfp, Parva, Slc5a6, Shkbp1, Thrap3, Hnrnpa1, Mtif2, Capn1, Gm43738, Triqk, Atat1, Sgo1, Arpc2, Vps33b, Klhl2,
Wdr76, Sptb, Ap2a2, Inhca, Frmd4b, Cip2a, Igf2r, Taf1a, Tssc4, A330017A19Rik, Myadm, Trpc4ap, Scd1, Rbm19, Dsg2, Bcl6, Nlrc4, Ddx21, Lrrc28, Trabd, Wsb2, Leng1, Slc35g1, Mat2b, Nptxr,
Iftap, Cdiptos, Cd248, Cdc14b, Gga3, Polr2b, Zcrb1, Itpk1, Retsat, Ppp1cc, Polr2j, Myo5b, Fbxo3, Nbea, Rnf114, Tmem222, Zfp146, Acp2, Helb, Plag1, Akr1b10, Fhdc1, Mturn, Aurka, Slc38a6,
Cpeb3, Efcab9, Col22a1, Ankrd13a, Cox19, Klhl17, Mipol1, Trappc2b, Tmf1, Neil2, Renbp, Arl16, Tle1, Far1, Snrnp200, Dcaf17, Psmb5, Gm27029, Ntmt2, Psma1, Mrpl18, Mrpl33, Armc7, Tti1, Depdc1b,
Mbd3, Pdhx, Timm8b, Rtn4rl2, Zfp268, Rnf14, Synj2bp, Cdv3, Dbp, Eef1akmt2, Sco1, Cdca2, Asns, Atp2b1, Zfyve9, Ubiad1, 2310061I04Rik, Ercc8, Hebp2, Hexd, Grid2ip, Mindy4, Cachd1, Rab24, Nlrp4f,
Tmem139, Dmac2l, Ankrd44, Dock11, Ubxn8, Tspan1, Ap4m1, Kmt5b, Cbx5, Cnrip1, Selenom, Ocel1, Hnrnpk, Usp4, Atp8b5, Grpel1, Trp53, Aprt, Zc3hc1, Edem2, Med1, Sh2b1, Fktn, Ptges, Trnau1ap,
Lrrc45, Sphk1, Fbxo34, Gdpd1, Sephs1, Has2, Itm2c, Lrrc34, Fibp, Hspa8, Trim7, Rps3, Enoph1, Lrrn4cl, Dtnbp1, Camsap2, Med21, Sh3bgrl, Prdm10, Slco3a1, Hspa5, Kcnh2, Ebna1bp2, Zfp148, Sars2,
Kantr, Thsd7a, Hexim1, Capn7, Exoc3l, Ndufb10, Tmc8, Rad54l, Dnajc1, Ubxn4, Adgra3, Ube3a, Srd5a3, Cacfd1, Zbtb41, Lamtor1, Snx4, Tmem94, Tmem198b, Rbm7, Zfp280c, Nif3l1, Spcs2, Tubgcp2, Ttpal,
Gng11, Lipm, Pnp, Atp12a, Cox7a2l, Dapk3, Rnaseh2a, Dpep1, Pcnx3, Decr1, Tab2, Cpap, Pias4, Xxylt1, Pik3r4, Ylpm1, Fam91a1, Mbnl2, Anxa4, Rcor1, Fam193a, Rufy3, Zfp956, Chac1, Nde1,
Klf8, Tmem175, Rnf113a2, Rnf215, Zfp664, Pls3, Mvk, Ankhd1, Arf2, Dhfr, Nup42, Ctsw, Ccar1, Skil, Alg1, Appl1, Jup, Ino80c, Spry2, Rcbtb2, Prpf40b, Zfp1005, Wdr37, Aph1b, Paqr8,
Dctn4, Jmjd6, Eml2, Nsun2, Zfp365, Zfp457, Itfg1, Matcap1, Pelp1, Atp6v1d, Trappc6b, Glrx3, Siglech, P3h3, Brd10, Ccna2, Dcaf6, Prss52, Cyp2t4, Arl6ip1, Pcyox1l, Vamp2, Ptp4a3, 9130230L23Rik, Sfxn2,
Oxsr1, Madd, Pigq, Rnf31, Ccno, Pdp1, Col3a1, Slc61a1, Elf4, Clcnka, Ttc7, Bloc1s3, Foxj3, Slc26a2, Frmd6, H2-T22, Gin1, Abhd12, Uqcr10, Cand1, Nol8, Lmtk2, Ppp6r3, Atxn7l1, Commd1,
Garem2, Ercc5, Siva1, Slc25a11, Igkv2-137, Kctd18, Apoh, Ebp, Zfp46, Lif, Ell2, Hspb7, Taf4b, Tmem70, Sufu, Eif3j1, Crlf3, Aup1, Ptpra, Ppp1r10, Nemp2, Dcph1, Cdkn1b, Stambp, Cbx8,
Usp33, Tent5c, Tmem44, Lias, Tvp23b, Pdcd4, Brcc3, Dus4l, Actb, Rab32, Kansl3, Txn1, Trav8d-2, Eid2b, Aif1l, Plekhh1, Spsb3, Pigyl, Fn3krp, Icmt, Otulinl, Fkbp2, Rps16, Atp5mc2, Zbtb37,
Osbpl9, Cops7b, Tmbim1, Dhx9, Uvrag, Etv4, Acot13, Irak3, Sars1, Gng10, Mertk, Mrpl41, Mrps31, Dnaja3, Sh2d5, Smu1, Tmem120a, Wdr18, Zfp277, Nars1, Styxl2, Tgfbr3, Nek7, Zfp820, Senp6,
Prkaca, Cyb5b, Emp3, Stx12, Tubb6, Arhgap19, B4galt1, Igf1r, Wnk1, Zfp975, Acp1, Zfc3h1, Jag1, Ppp1r18, Nup93, Ntan1, Vars2, Tmem106b, Ppp1r3e, Dctd, Efcab14, Neurog3, Cdadc1, Ccdc174, Tarbp2,
Irx5, Scamp4, Fbxl6, Cars1, Mrpl50, Arpp19, Mob3c, Ppm1m, Rab4a, Mrpl32, Paip2b, Etv5, Scarb2, Cab39l, Eya1, Fbxl20, Eif2b5, Ccl25, Ifngr1, Fbxo2, Klhdc1, Bltp1, Ubtd2, Mettl25b, Rdh5,
Myh9, Zfp553, H2bc7, Igdcc3, Smarcal1, Acsl4, Akr7a5, Slc38a7, Ctdp1, Ddx20, Clstn1, Vma21, Bbof1, Bak1, Cibar2, Sdad1, Zbtb46, Rlf, Armc2, Slk, Sarnp, Cep76, Sertad2, Rbbp6, Sptbn4,
Itpa, Magohb, Micu2, Ttc1, Pnpla8, Gse1, Arl6ip4, Ankrd45, Slc7a9, Alg11, Snrpn, Ndufaf1, Larp7, Ppp1r9b, Rab8b, Tmem179b, Ubxn11, Gm27021, Kcnt2, Dcn, Stx5a, Bcar3, Gm20422, Tmem147, Tmem126a,
Usp10, Tmem144, Gclc, Casp3, Ccdc157, Col4a1, Hk2, Ccser1, Ndufaf7, Soat1, Dbn1, Mdfi, Dmap1, Slc7a1, Nectin2, Foxm1, Paf1, Atp6v1g1, Rrp1, Tbl1x, Cpt1b, H6pd, Il17rc, Atp8b2, Timm21,
Rexo1, Pgm2l1, Csnk1g1, Crtc1, Trpm1, Morc4, Oser1, Trim8, Zfp341, Rnf213, Pebp1, Ppp1r15b, Dpy30, Csnk2b, Dvl2, Parp6, Myl7, Edc3, Fam76a, Elavl1, Cenpc1, Ruvbl2, Or2i1, Fuca1, Tox3,
Slc25a25, Plk2, Pard6a, Elk3, Ctps1, Rgs9bp, Haus1, Mef2c, Txnl4a, Dcun1d4, Hhla1, Aga, B9d1, Axin2, Mrps27, Slc26a11, Etfbkmt, Tchp, Pitpnc1, Nkapl, Eea1, Polr3gl, Mtch2, Slc29a2, Sf3b6,
Tlcd2, Arhgap1, Prim2, Copz1, Cyp46a1, Rpl38, Parpbp, Apold1, Cfap45, Trappc3, Zc3h15, Ubl4a, Rc3h2, Gpr107, Pkd2l2, Timm10b, Dtnb, Zfp82, Mkks, Grik5, Cdc27, Id3, Ss18, Cd82, Chchd4,
Alyref2, Rhot1, Ighv9-2, Apobec3, Msh2, Trim6, Lpcat1, Dlat, Nod2, Golph3, Trnt1, Ptk2, P2rx4, Fbxo5, Gon7, Birc3, Emsy, Zfp292, Nudt16l1, Dock5, Ints4, Zfp617, Pdpn, Ampd2, Araf,
Zfp110, Brd7, Pank3, Antkmt, Rras2, Mmp11, Gng12, Tut1, Elmod3, Nsun3, Stx8, Rpl36a, Ppp3r1, Ubr4, Rsu1, Iqgap3, Timeless, Sinhcaf, Dolk, Aldh3a2, Lamp2, Sh2d4b, Atf3, Dcaf7, Zgrf1,
Ei24, Tagln2, Arhgef9, Pacrgl, Mvd, Gnai2, Mxd3, Cyria, Sesn1, Fdft1, Rrm2, Gak, Pmp22, Rras, Lrig3, Mroh6, Pde10a, Acbd3, Gtf2h4, Ipmk, Ddx54, C1qbp, Calr, Actr5, Asf1b,
Wdr3, Ski, Rgma, Casc3, Lrpap1, Wdr35, Sptlc1, Cenpq, Cmc4, Slc48a1, Lsm1, Dcp1b, Rad9b, Lemd3, Lbr, Trp53rkb, Col4a5, Rhobtb1, Elk4, Plxna3, Tpbg, Or11a4, Mat2a, Cipc, Sh3tc1,
Rbm38, Klhl18, Ptges2, Zcchc10, Scfd2, Senp5, Spata1, Galnt4, Eif4h, Epha4, Ttk, Vamp3, Gm20708, Eaf2, Foxj2, Ulk1, Erc1, Txn2, Prmt5, Dzip1l, Luc7l2, Whamm, Zzz3, Gpalpp1, Eno2,
Ccl2, Hlf, Zyx, B3gat3, Adrb2, Ube2b, Dolpp1, H2bc21, Rai14, Vps4b, Vipas39, Ticrr, Bgn, Mrps15, Actn3, Ascc3, Cbl, Anxa7, Cct2, Khdc4, Derl2, Ephx1, Dusp16, Atg3, Tceal9,
Anln, Podxl2, Lims1, D5Ertd579e, Ctxn2, Ptprd, Dpagt1, C2cd5, Trub2, Adipor1, Zp3, Schip1, Cenpw, Tmem165, Stra8, Acta2, Cfap119, Plekhm2, Trpt1, Lig3, Ribc1, Carnmt1, Elavl2, Uqcrh, Gata2,
Fam193b, Shq1, Mcm3, Picalm, Tmem145, Lrrc20, Flcn, Unc5c, Gm10643, Snx15, Xpnpep3, Prdm15, Egfr, Pacrg, Fam98b, Slc19a3, Ect2, Impa1, Saxo2, Pank2, Tmppe, Brd1, Plod1, Apex1, Rnf44,
Magt1, Cox18, Marcks, Cd1d1, Pnpla1, Dusp12, Ldha, Bach1, Zfp354b, Ago4, Brpf1, Ninj1, Wdsub1, Epb41l1, Med31, Lgr4, Pdgfc, Fn1, Ttc19, Elmo3, Lnpk, Psma2, Fam219b, Pgrmc2, Chst3,
Csnk1g2, Dhx32, Gtpbp3, Otulin, Hapln1, Prpf8, Emx2, Sfswap, Zfp51, Abi2, Zbtb7b, Syngr1, Hook3, Pcgf1, Lrrc40, Zfp27, Gpatch2, Npcd, Psmc2, Rfxap, Camkmt, Phax, Srsf7, Entrep3, Tex19.1,
Gm5148, Mboat2, Ssh1, Dbndd2, Hic1, Zcchc3, Vapa, Arsg, Pcdh1, Chic2, C130073F10Rik, Nap1l1, Nop56, Fgf2, Nova2, Cpne3, Terf2, Gtf2h5, Nemf, Col1a2, Misp3, Smim17, Slc4a5, Actn1, Ufd1,
Tma7, Clasp1, Rac1, Eif4g1, Rpl37, Prrg4, Slc6a6, Rnf7, Sh3rf2, Cfap210, Fbxw17, Ndufb5, Ift56, Alg12, Hmgxb4, Abcb10, Arvcf, Wee1, Sox5, Slc35a5, Mmp2, Agpat1, Jakmip2, Nt5c3, Tbc1d10a,
Zfp958, Col11a1, Rac3, Sdf4, Ermardl1, Cdc14a, S1pr2, Fam53c, Gm21974, Zc2hc1a, Nsmf, Rpusd3, Ube2c, Rpsa, Sapcd2, Tmem161b, Dnm1, Procr, Bzw1, Fnbp1l, Tbc1d16, Clic1, Eif4e3, Zfp729a, Ssr4,
Atp5mf, Mcm2, Angel2, Actr10, Fads3, Scyl3, Efcab7, Dyrk1b, Fam185a, Axdnd1, Ndufs6, Coq8b, Gprc5a, Gm26620, Mccc2, Calu, Shroom3, Srp72, Trim27, Ttll7, Spryd3, Snta1, Snx16, Phlda3, St6galnac4,
Rab11fip5, Rnf170, Cib1, Fabp3, Ighv8-2, Cfl1, Ift88, Atg7, Ubap2l, Fbxo15, Slc8b1, Mon2, Agtpbp1, Pcdhgc4, Creb3l1, Cenpu, Rufy2, Srgn, Ttc28, Galnt2, Fth1, Ik, B4gat1, Gnptg, Lpar2,
Naf1, Alg5, Bola2, Rp2, Fam161a, Rasa1, Slc4a11, Sec23ip, Arl6ip6, Ak6, Bphl, Herc2, Timm10, Pfkm, Hbs1l, Pdlim3, Tst, Cpped1, Nsl1, Rpl18a, Sspn, Aco1, Erbin, Alg13, Maob,
Cfap97, Neil1, Tnfaip3, Ebag9, Ercc2, Man2b1, Prmt8, Lrrc2, Hypk, Ica1, Senp8, Snx21, Ogn, Tmem43, Sepsecs, Sccpdh, Trip10, Sh3bp5l, Atxn7l2, Rbl2, Ing2, Ciapin1, Wiz, Psen1, Sox8,
Efr3a, Map1s, Fmo1, Zranb1, Coa4, Mif4gd, Atrnl1, Zfp644, Klhdc2, Foxk2, Primpol, Mob4, Orc6, Drap1, Kbtbd3, Mitd1, Romo1, Mplkip, Tpcn2, Rpap3, Ppfibp2, Fam234b, Foxred1, Ndufb8, Il4ra,
A630095N17Rik, Ppp1r16a, Smarcc2, Fbxl13, Preb, Mosmo, Mamstr, Drg1, Atp6v1g2, Nadsyn1, Akip1, Aebp2, Tyw5, Abhd14b, Stag3, Mcts1, Dusp14, Suox, Marf1, Zfp451, Gm12185, Orai3, Ggt1, Wrap53, Dpy19l3,
Atp1b3, Hspa1a, Dusp5, Kcnip3, Nnt, Tomm34, Clcn2, Mrpl35, Sdc2, Fam186a, Tmem201, Gen1, Sqor, Pank1, Prpf38a, Eif5, Castor1, Dnajb1, Las1l, Cnn2, Rpf2, Ripk3, Recql5, Ggn, Ddx1,
Sidt2, Cplane1, Unc5b, Atp5mj, Zfp988, Tctn1, Ablim1, Kmt2b, Zfhx4, Sdhb, Vps13b, Emilin1, Smpd1, Cand2, Rpl15, Phlda1, Faim, Erh, Xrcc5, Enkd1, Ar, Ptpn11, Zfp383, Hint1, Bambi,
Sec23b, Slc16a6, Rft1, Metap1, Gbp8, Efna3, Phf21b, Cep126, Vdac1, Wdr54, Ttl, Glmn, Elof1, Smim33, Fbrsl1, Nos1, Lrif1, Polh, Adgrg5, Rbm15, Trib3, Gramd1b, Amz2, Clk2, Stmn2,
Tmem53, Pcnp, Tecpr1, Rffl, Tprkb, 4930524J08Rik, Glra2, Cbx2, Pcbp4, Mettl28, Hivep3, Atp6v1c1, Ppp2r2d, Hdac1, Nudt16, Mideas, Rnf121, Uckl1, Akain1, Rab2a, Rab1b, Tomm22, Myo19, Atg4b, Gabrp,
Nr6a1, Hus1, Cit, Lrrc73, Anxa2, Sgf29, Masp1, Nagk, Ermardl2, Tuft1, Mrrf, Itsn2, Stoml1, Ccdc40, Prpf4, Ass1, Oscp1, Gm20441, Inpp5b, Aplf, Map1lc3b, Tmem198, Prnp, Gpc4, Baiap2l2,
Lrrc61, Zc3hav1l, Rbm15b, Ptcd2, Mta2, Art5, Phyh, Clcf1, Parp14, Spdye4b, Ilf2, 1700109H08Rik, Slc33a1, Acp6, Ddr2, Luc7l, Ogdh, Gramd2b, Phf23, Maff, Gcc1, Akr1a1, Pusl1, Mrtfa, Lars2,
Cnpy2, Adgre5, Tor2a, Id2, Bcas3, Ppme1, Nedd1, Prdm9, Mzt2, Fry, Ten1, Il1rl1, Jade1, Osr2, Crebl2, Supt3, Galt, Cspp1, Tmem223, Gm29427, Pkm, Cst3, Spcs1, F3, Rad54l2,
Ube2d3, Slc11a2, Zbtb49, Rbbp5, Plxnb1, Arhgef25, Tmem231, Polr3b, Elp3, Aloxe3, Dnai1, Qrsl1, Mtdh, Ube2d2a, Catsperd, Tspan15, Rgs22, Fbxw2, Purg, Zfp324, Niban1, Prickle3, Pdk1, Dele1, Birc6,
Zfp260, Epha2, Nup214, Trip12, Rab6a, Crybg2, B4galnt3, Smim30, Dynlrb1, Sephs2, Fam169b, Lefty1, A730061H03Rik, Gtf2h2, Rbm34, Pih1d2, Nbr1, Bcat2, Rassf7, Tgs1, Akap12, Sgta, Zmym4, Psmc5, Rnf25,
Abcd1, Rps10, Hells, Oplah, Cyb5d2, Tmed6, Pam16, Avl9, Cuedc1, Cdx1, Tifa, Pomt1, Ankrd9, Bend6, Zfp599, Gprasp3, Zfp933, Glt1d1, Mst1r, Thumpd3, Gna13, Uqcc5, Nudcd3, Cstf2t, Bet1,
Slc27a4, Arid4a, Pdzk1, Pomp, Ttc33, Bcorl1, Tcta, Filip1l, Rab11fip1, Serpinb1a, Chsy1, Plscr2, Tarbp1, Usp28, Pms2, H2bc18, Nln, P3h2, Larp1, Tcf4, Cpsf2, Zfp35, Il7, Zfp493, Ppp1r12c,
Mapkap1, Acap2, Tle6, Dynlt1, Nipsnap2, Pcif1, Med20, Fbxo25, Atp1b1, Pgap6, Rps6, Trappc11, Cnot9, Enpp5, Zfp715, Malt1, Setd6, Arhgap21, Nono, Ormdl2, Mcm3ap, Srl, Mex3c, Ctxnd1, Sys1,
Grb2, Zmynd19, Pip5kl1, Ston1, Ugcg, Ramp3, Ier5, Cavin1, Mocs3, Med9, Sirt6, Tulp1, Gm26920, Pard3b, Desi2, 6430548M08Rik, Ccdc97, Il1rapl1, Mrs2, Hirip3, Eif4e1b, Slc25a36, Lemd1, Tuba1a, Tfam,
Fubp1, Guf1, Eya4, Rrn3, Itpka, Tango2, Uqcc1, Akirin1, Mcf2, Six4, Chuk, Lnx2, Rasgef1a, Cd99l2, Ctbp1, Brip1, Asxl2, Id4, Cfap61, Sltm, Ccdc66, Hebp1, Atf2, Abhd14a, 2210418O10Rik,
Gskip, Shpk, Rmdn2, Slc13a2, Dido1, Map4k3, Opa1, Timm17a, Nbeal1, Socs6, Unc119b, Dnaaf19, Prps2, Eif4e2, Nelfa, Tcim, Uqcrq, Bahd1, Tmem11, Mbtps2, Igkv12-89, Atxn7l3b, Slc38a8, Fnip1, Borcs8,
Zmat2, Exosc5, Kif22, Syf2, Polr3d, Oaz2, Rpl19, Zgpat, Sp3, Polg, Rae1, Gtpbp6, Gas2, Vmac, Gm16253, Kri1, Lrp6, Fhit, Zfp672, Tjap1, Eed, Tcf24, E2f7, Raph1, Dhdds
